Organism: Gallus gallus
Source: Gene Ontology annotations
Aspect: biological process
Evidence codes: IBA biological aspect of ancestor; IEA electronic annotation; ISS sequence or structural similarity

Genes annotated directly (6):
- SMIM20 (small integral membrane protein 20): involved in, IEA; IBA
- SCO2 (SCO2, cytochrome c oxidase assembly protein): involved in, IBA; IEA
- SURF1 (SURF1, cytochrome c oxidase assembly factor): involved in, ISS; IBA; IEA
- COX18 (COX18, cytochrome c oxidase assembly factor): involved in, IBA
- A0A8V0X6D9: involved in, IEA; IBA
- A0A1D5PWK8: involved in, IBA; IEA

Genes annotated directly: involved in, IEA (13):
APOPT1 BCS1L C12orf73 CEP89 COA3 COA6 COX11 COX14 COX20 FASTKD3 SMIM4 STMP1 TIMM21

GO term: mitochondrial respiratory chain complex IV assembly
The aggregation, arrangement and bonding together of a set of components to form respiratory chain complex IV (also known as cytochrome c oxidase) in the mitochondrial inner membrane.
Identifier: GO:0033617
Synonyms: mitochondrial cytochrome c oxidase assembly; mitochondrial cytochrome c oxidase complex assembly
Parent terms: is a respiratory chain complex IV assembly; is a mitochondrial respiratory chain complex assembly
